Organism: Gallus gallus
Source: miEAA, miRBase Chromosomes mature

microRNAs (2):
gga-miR-7478-5p gga-miR-7478-3p

microRNA set: AADN04001464.1
